Term: jejunal mucosa
Species: Homo sapiens
Database: TISSUES (Jensen lab), knowledge channel; confidence from 1 to 5
Identifier: BTO:0001742
Parent terms: is a intestinal mucosa; part of jejunum
Aspect: BrendaTissueOBO

Genes annotated directly (1):
- SCN5A (sodium voltage-gated channel alpha subunit 5): confidence 4, UniProtKB-RC
